Structure: Dappaa
Species: Caenorhabditis elegans
Database: WormBase anatomy annotations
Description: Embryonic cell of pedigree Dappaa.
Identifier: WBbt:0006084
Parent terms: is a body wall muscle cell from D lineage; is a embryonic cell; is a DML muscle

Genes expressed here (3):
- fkh-2 (Forkhead box protein fkh-2): WBPaper00004461
- pha-1 (F-box domain-containing protein;FTH domain-containing protein): WBPaper00002047
- hlh-1 (Myoblast determination protein 1 homolog): WBPaper00002044
